ZSCAN5A (zinc finger and SCAN domain containing 5A)
Homo sapiens, ChEA3 tissue library, colon

Content: genes co-expressed with the factor in samples of this tissue

Co-expressed genes (300):
MPLKIP, FBXL18, HYKK, EFCAB11, TTC5, METTL2B, ALG11, AK9, ALG14, MMACHC, C17orf75, NDUFV3, RP11-286N22.8, HINFP, CMSS1, ZNF557, HAUS3, PCBD2, ZNF396, CHST12, CMC2, ZBTB25, IFT22, CATSPERG, PRR19,
MORN1, SMYD4, NSRP1, SLC27A5, CCDC90B, ZDHHC24, CRYBB2P1, PPIL6, TBC1D24, HAUS2, CCDC157, SMIM8, HERC2P4, FAM221A, GEMIN6, ZBTB3, PAAF1, UTP11, USP8, ZNF555, POLR3A, TCEANC2, DFFB, C12orf43, ZNF19,
ABCB9, C12orf76, MTRFR, TUBGCP5, MEIOC, SCLY, LLPH, AP1M1, MRPS17, ZNG1C, SPEF2, GPATCH2L, SCAI, BORCS8, NKAP, TTLL5, DLEU1, ZNF250, ALG9, FCF1, RNFT2, ATG10, TMEM191C, UTS2B, CYB5R4,
AP5S1, METTL2A, POLR2J3, SPRYD4, SDCCAG8, COA8, WDR31, MTHFD2L, ELOC, LIPT1, SYAP1, MTFMT, CDH8, DNAAF4, SLC38A6, RP11-586D19.1, PGBD4, CHEK2, FAM153CP, SLC35E3, SUGT1, STPG1, CRYZL1, QTMAN, INIP,
CTD-3105H18.18, TAMM41, TLL2, CDKAL1, IFT20, LRRC57, AC025335.1, NOS2P3, CRX, ARL17B, ZSWIM1, INO80C, ZNF713, ZNF785, ZNF791, ZNF200, IMMP1L, ZNF23, ZNF426, ANKRD62, SAG, ZNF321P, COG8, ODAPH, SPATA33,
CYP3A43, TMEM138, ZNF850, NME7, ZNF793, TPTEP1, RP11-307A17.2, ZNF430, MTO1, SCAND2P, ZC3H8, SAR1B, RP3-449O17.1, PTGES3L, FRRS1L, BNIP3P37, LCA5L, C2orf81, ZNF765, ZNF431, CNKSR3, CCR4, ZRANB3, LINS1, LIN52,
RIMS2, PEDS1, RAD51C, TRIM72, CFAP97D1, ZNF345, TAF8, ZNF766, LRRD1, ZNF385C, DNTTIP2, ZNF788P, CTD-2521M24.4, TMEM231, PSTK, TIMM23B, NANOG, PROSER3, XPNPEP3, THAP6, NAALADL2, MYLK3, MOK, MBD5, TSPAN10,
EFHC1, SLC25A51, EIF4E, MITD1, ZBTB8A, POLR1HASP, METTL6, SVOP, TSGA13, CALN1, NCMAP, CTD-2311M21.2, TSPAN31, AC093642.5, RAD9B, DNAAF1, YIPF4, CIMIP5, MLANA, SPACA9, YAF2, AC110926.4, NME6, C15orf40, ZNF383,
ZNF26, HACE1, CINP, UGGT2, ZNF490, CCDC144BP, PKD2L2, ZNF726, MCF2L2, GRM7, SGK3, PRORP, LYRM4, GMEB1, RIPPLY3, RPLP0P2, ZNF7, ZBTB8B, SLC4A1AP, SFXN2, DNAJC24, LINC00680, ZNF620, CA5A, MAS1,
ADAT1, ECD, ZNF215, C2orf92, FTO, RBM22P2, NPFFR1, C12orf60, KIAA2012, RP11-849H4.2, SLC25A53, AC156455.2, FHIT, TMEM192, RP11-231P20.2, ZNF814, ASB3, RP11-570L14.1, HNRNPA1P40, USP6NL, SMAD2, CSPG4P12, NRDE2, DET1, SYT5,
ZNF619, FAIM, GRAMD4P3, CFAP74, GOLGA8R, HNRNPA1P54, MORN3, CACNG8, RP11-252A24.2, DMC1, FAM228B, CWF19L1, ZNF669, RP5-1063M23.3, ABRAXAS1, ZNF558, DNAL1, XKR4, TMEM78, PIGP, ZNF665, CFAP92, ORC4, TRIM73, ADAMTSL3,
RPL23AP82, CCDC122, KCNJ6, ZNF658, ZNF382, RP11-77H9.1, PCDHB11, ZNF843, ZNF774, ZNF714, CACNA1A, SLC36A2, SSTR2, BET1, KRTAP9-6, SLC44A3-AS1, ZNF445, ZNF716, ZNF891, TPTE2P2, ZNF649, ATXN3, ZNF283, METTL21A, STOML1
